microtubule severing ATPase activity
Schizosaccharomyces pombe, Gene Ontology annotations

Catalysis of the reaction: ATP + H2O = ADP + phosphate. Catalysis of the severing of a microtubule at a specific spot along its length, coupled to the hydrolysis of ATP.

Identifier: GO:0008568
Synonyms: ATP phosphohydrolase (tubulin-dimerizing); microtubule-severing ATPase activity
Parent terms: is a polypeptide conformation or assembly isomerase activity; is a catalytic activity, acting on a protein; is a ATP-dependent activity; is a microtubule destabilizing activity
Aspect: molecular function
Evidence codes: IBA biological aspect of ancestor; IEA electronic annotation

Genes annotated directly (2):
- knk1 (AAA family ATPase): enables, IEA; IBA
- spg4 (AAA domain-containing protein): enables, IBA
